# ZNF512B (zinc finger protein 512B)

Organism: Homo sapiens
Source: ChEA3, GTEx co-expression library
Content: the 300 genes whose expression follows the factor's most closely across GTEx samples

Co-expressed genes (300):
COQ4, RIC3, WDR59, TMEM147-AS1, SPG7, PTPN23, CIRBP, PPIL2, ZNF497, RING1, TSC2, RECQL5, TUBGCP6, ZMIZ2, EME2, GTF3C1, CCDC57, CDRT4, SMPD4, AKT2, DRC4, GIGYF1, RAI1, PRR12, ALOX12P2,
HOOK2, IFT140, MZF1, EXOC7, PAK2, ZNF133, ING5, GOLGA8B, RUSF1, ATN1, CPSF7, GOLGA8A, SYNE4, LINC00665, PPP1R37, ILF3, PGAP3, ZNF334, QTRT1, KCNC3, ZSWIM8, CCNL2, PRRC2B, DOP1A, SRSF5,
HPS4, ZNF606, DPH1, ABCB8, CUL9, SNRNP70, ULK3, SH2B1, NEURL4, PLXNB1, ZNF76, PPP1R13B, MTA1, L3MBTL1, KMT2D, GSTO2, ZNF837, CLBA1, CUL7, PIGQ, MEN1, RMST, SLC16A11, WDR6, D2HGDH,
MBD6, CDK5RAP3, TDRP, ENOSF1, CDK10, GOLGA2, LUC7L, PAN2, LONP2, AHDC1, AFG3L1P, PRRG2, RTEL1, VPS52, PLEKHG4B, PRPF40B, ZNF418, SNX6, SRCAP, PNN, NOXA1, ZNF875, ZNF10, EOLA1-DT, KATNIP,
TSC1, SNAP23, COG7, LARGE2, FZR1, PARP6, NAA40, AP3D1, DMAP1, RHPN1, WBP1, SREK1, BICDL1, DDX17, ZNF793, C2orf15, MATCAP1, LENG8, C10orf95-AS1, PHC1, USP40, LINC01586, MTERF4, SZT2, SGSM2,
ZSCAN1, UNK, LINC00896, E4F1, CEP170B, LCN12, TARBP1, HSF4, NTN5, GNA13, CCDC24, FCSK, ZNF551, MIR200CHG, P4HTM, WDR73, DDX56, MTCH1, RAB8B, INPP5J, NINL, RHOT2, CLK2, HDAC6, TNRC6A,
OSGEP, NPHP4, THUMPD3-AS1, PI4KB, HECTD4, ZNF662, TCTN2, VAMP7, SDCBP, ZNF135, UBN2, IVD, SAP30, LRRC75B, SETD4, SMARCC2, POGZ, SALL4, SH3GLB2, NTAN1, PIDD1, NEBL-AS1, CAPZA2, POC1B, PLA2G4B,
PPP2R3C, VPS39, PPP6R2, ENDOV, USP20, ZMAT1, ECHDC2, AP1G2, SKAP2, AIDA, NELFCD, RAB32, EPS8L2, BRF1, SLC25A27, SEC24C, VARS2, SETD6, CHD6, NFRKB, OBSL1, SPINT2, DGCR2, RAP1B, EPM2AIP1,
UBA1, MRNIP, PABPN1, PLXNB2, BBS1, ZNF544, TRRAP, MIB2, TMEM259, TPCN1, MROH1, RGL3, URAHP, POLE4, RBM25, FASTK, MTERF2, ZNF682, ARL6IP5, SRSF6, SNHG19, CNIH4, NKTR, GBF1, CCNO,
TMED4, CCDC191, UBTF, SRSF11, EDC4, LRRC14, LINC01167, MSANTD2, ARFGAP1, RXRB, NSUN5P1, PNISR, QSOX2, RNF224, B9D1, TRIT1, AGRN, STAG3L5P, DDX51, MC1R, RAP1GAP, DPH3, PRKRIP1, ANAPC2, PAXIP1-DT,
FHIP2B, TENM4, WDR72, ABCC10, TELO2, DCAF8, MAN2C1, ZC3H7B, DUOXA1, OGDHL, MIER1, TMEM50A, PATZ1, ALS2CL, EFHC1, CDC26, ZNF804B, PICALM, TTC8, PAX8, WIPF1, TSHR, CCDC183-AS1, ARMCX4, NUMA1,
SPPL2B, PILRB, CDC73, MRPS25, ATP13A4, MAPRE1, GAL3ST3, JMJD7, ZNF517, SCAMP4, MPPED2, ZNF605, DGCR8, ANKS3, GNAS, NKX2-1, GNG5, FAHD2A, IFT172, SMO, IL17RC, AKAP8L, SNX3, RBM26, ZNF862
